ANO9 (Homo sapiens): relations recorded in curated interaction databases

ANO9 interacts with ANO4 (BioGRID) [PMID 33961781]; DLG1 (IntAct) [PMID 21525870, 24550280]; PLEKHF2 (IntAct/BioGRID) [PMID 32296183]; TNS2 (BioGRID) [PMID 27432908].